Set: uterine cancer cell
Species: Homo sapiens
Database: Harmonizome dataset TISSUES Curated Tissue Protein Expression Evidence Scores
Set type: tissue
Association: protein-tissue associations by integrating evidence from manual literature curation
Measurement: association by literature curation

Genes (90):
- HAUS3 (HAUS augmin like complex subunit 3)
- ZMYM2 (zinc finger MYM-type containing 2)
- RABEPK (Rab9 effector protein with kelch motifs)
- ULBP2 (UL16 binding protein 2)
- TIPARP (TCDD inducible poly(ADP-ribose) polymerase)
- COL28A1 (collagen type XXVIII alpha 1 chain)
- SLC35B3 (solute carrier family 35 member B3)
- FLNB (filamin B)
- UBE3B (ubiquitin protein ligase E3B)
- OXA1L (OXA1L mitochondrial inner membrane insertase)
- TMEM135 (transmembrane protein 135)
- EXOSC2 (exosome component 2)
- DDX21 (DExD-box helicase 21)
- SF3A3 (splicing factor 3a subunit 3)
- HELLS (helicase, lymphoid specific)
- EIF4G1 (eukaryotic translation initiation factor 4 gamma 1)
- PSPH (phosphoserine phosphatase)
- SIKE1 (suppressor of IKBKE 1)
- URGCP (upregulator of cell proliferation)
- TUT7 (terminal uridylyl transferase 7)
- PI15 (peptidase inhibitor 15)
- WDR44 (WD repeat domain 44)
- ZNF550 (zinc finger protein 550)
- TNFRSF14 (TNF receptor superfamily member 14)
- RAB13 (RAB13, member RAS oncogene family)
- NEMP1 (nuclear envelope integral membrane protein 1)
- TMTC3 (transmembrane O-mannosyltransferase targeting cadherins 3)
- ZNF772 (zinc finger protein 772)
- PCGF5 (polycomb group ring finger 5)
- DCAF5 (DDB1 and CUL4 associated factor 5)
- FKBP10 (FKBP prolyl isomerase 10)
- CHAF1A (chromatin assembly factor 1 subunit A)
- CCDC9B (coiled-coil domain containing 9B)
- UTP25 (UTP25 small subunit processome component)
- FBLIM1 (filamin binding LIM protein 1)
- ZBTB33 (zinc finger and BTB domain containing 33)
- RTL10 (retrotransposon Gag like 10)
- KCTD10 (potassium channel tetramerization domain containing 10)
- CTC1 (CST telomere replication complex component 1)
- SLC46A3 (solute carrier family 46 member 3)
- LZTFL1 (leucine zipper transcription factor like 1)
- SLC36A1 (solute carrier family 36 member 1)
- NUP54 (nucleoporin 54)
- CDCA2 (cell division cycle associated 2)
- RNF114 (ring finger protein 114)
- TMCC1 (transmembrane and coiled-coil domain family 1)
- PMS2 (PMS1 homolog 2, mismatch repair system component)
- FAR1 (fatty acyl-CoA reductase 1)
- IKZF5 (IKAROS family zinc finger 5)
- SLBP (stem-loop histone mRNA binding protein)
- ACTBL2 (actin beta like 2)
- CRISPLD1 (cysteine rich secretory protein LCCL domain containing 1)
- MIB1 (MIB E3 ubiquitin protein ligase 1)
- AHNAK2 (AHNAK nucleoprotein 2)
- SLC41A1 (solute carrier family 41 member 1)
- HAX1 (HCLS1 associated protein X-1)
- PSMB5 (proteasome 20S subunit beta 5)
- VPS39 (VPS39 subunit of HOPS complex)
- YWHAG (tyrosine 3-monooxygenase/tryptophan 5-monooxygenase activation protein gamma)
- PHF8 (PHD finger protein 8)
- SUGP2 (SURP and G-patch domain containing 2)
- MPZL2 (myelin protein zero like 2)
- IGF2BP3 (insulin like growth factor 2 mRNA binding protein 3)
- SLC12A8 (solute carrier family 12 member 8)
- NDUFAF7 (NADH:ubiquinone oxidoreductase complex assembly factor 7)
- NCOR2 (nuclear receptor corepressor 2)
- TMEM192 (transmembrane protein 192)
- KRT80 (keratin 80)
- TMTC4 (transmembrane O-mannosyltransferase targeting cadherins 4)
- ZFYVE26 (zinc finger FYVE-type containing 26)
- TMEM63B (transmembrane protein 63B)
- SRSF5 (serine and arginine rich splicing factor 5)
- STEAP3 (STEAP3 metalloreductase)
- RPGRIP1L (RPGRIP1 like)
- WIPF1 (WAS/WASL interacting protein family member 1)
- MICALL1 (MICAL like 1)
- TRUB1 (TruB pseudouridine synthase family member 1)
- DNAJA4 (DnaJ heat shock protein family (Hsp40) member A4)
- THEMIS2 (thymocyte selection associated family member 2)
- FN1 (fibronectin 1)
- STARD8 (StAR related lipid transfer domain containing 8)
- PPIP5K1 (diphosphoinositol pentakisphosphate kinase 1)
- MUC21 (mucin 21, cell surface associated)
- RBM48 (RNA binding motif protein 48)
- ZNF324B (zinc finger protein 324B)
- ZNF664 (zinc finger protein 664)
- COX15 (cytochrome c oxidase assembly factor COX15)
- CES2 (carboxylesterase 2)
- EBAG9 (estrogen receptor binding site associated antigen 9)
- TSHZ3 (teashirt zinc finger homeobox 3)
